Set: kuru
Species: Homo sapiens
Database: Harmonizome dataset DISEASES Text-mining Gene-Disease Association Evidence Scores
Set type: disease
Association: gene-disease associations from automated text-mining of biomedical literature
Measurement: association by text-mining

Genes (24):
PRNP RASA2 HECTD2 STMN2 ZBTB38 PNMA2 ERC1 MYO15A MSMB CHN2 MRC2 PRND RARB CPEB1 ANGPT1 HCK AHCY ITPA IL1R1 HSPA8 MCM8 LARS1 PVALB APOE
